regulation of vascular permeability involved in acute inflammatory response
Sus scrofa, Gene Ontology annotations

Any process that modulates the extent to which blood vessels can be pervaded by fluid contributing to an acute inflammatory response.

Identifier: GO:0002528
Parent terms: is a regulation of vascular permeability; part of acute inflammatory response
Aspect: biological process
Evidence codes: IEA electronic annotation

Genes annotated directly (1):
- CTNNBIP1 (catenin beta interacting protein 1): involved in, IEA
